agammaglobulinemia 4
Drosophila melanogaster, Alliance of Genome Resources disease annotations

An agammaglobulinemia that has material basis in a mutation a homozygous mutation in the BLNK gene on chromosome 10q23.2.

Identifier: DOID:0060027
Synonyms: AGM4; autosomal recessive agammaglobulinemia 4; autosomal recessive agammaglobulinemia due to BLNK defect; B cell linker protein deficiency; BLNK deficiency
Parent terms: is a autosomal recessive disease; is a agammaglobulinemia
Evidence codes: IEA electronic annotation

Associated genes (1):
- CG15529 (uncharacterized protein): implicated via orthology, IEA based on BLNK (Hsa)
